Organism: Xenopus tropicalis
Source: Alliance of Genome Resources disease annotations
Evidence codes: IEA electronic annotation

Associated genes (8):
- krt78.7 (keratin 78, gene 7): implicated via orthology, IEA based on KRT4 (Hsa)
- krt78 (keratin 78, gene 1): implicated via orthology, IEA based on KRT4 (Hsa)
- krt78.6 (keratin 78, gene 6): implicated via orthology, IEA based on KRT4 (Hsa)
- LOC105946148 (keratin, type II cytoskeletal I): implicated via orthology, IEA based on KRT4 (Hsa)
- krt78.2 (keratin 78, gene 2): implicated via orthology, IEA based on KRT4 (Hsa)
- krt78.9 (keratin 78, gene 9): implicated via orthology, IEA based on KRT4 (Hsa)
- krt78.5 (keratin 78, gene 5): implicated via orthology, IEA based on KRT4 (Hsa)
- krt78.4 (keratin 78, gene 4): implicated via orthology, IEA based on KRT4 (Hsa)

Disease: white sponge nevus 1
A white sponge nevus that has material basis in heterozygous mutation in the keratin-4 gene (KRT4) on chromosome 12q13.
Identifier: DOID:0081287
Synonyms: KRT4-RELATED DISORDER; WSN1
Parent terms: is a white sponge nevus; is a autosomal dominant disease
